Gene list: Impossible syndrome
Species: Homo sapiens
Database: Enrichr library Rare Diseases AutoRIF ARCHS4 Predictions
Set type: genes associated with a disease
Resource: https://amp.pharm.mssm.edu/geneshot/

Genes (200):
ITGAX, RNF19B, GAA, HCK, ZDHHC5, CCR1, GRINA, PPP1R9B, SIRPA, PFKFB3, CREG1, ANAPC2, TICAM1, IL13RA1, ANXA11, RXRA, SEPTIN9, PLEKHO1, TEP1, PSAP, LAPTM5, CTSB, TGOLN2, PNPLA6, PIK3R5,
WDTC1, PICALM, SLCO2B1, AMPD3, MAP3K3, BCL3, ARHGEF2, NCF2, RAPGEF1, MYH9, PPP6R1, MOGS, OSCAR, IFNGR2, TYMP, RAB5C, THEMIS2, ZSWIM8, ARHGEF10L, GRK2, STAT6, GAK, TNFRSF1A, LILRB2, MAP3K11,
NINJ1, VASP, MINK1, ARHGAP31, DNM2, LILRB3, GNAI2, TRIM25, EHD1, SBNO2, CHST15, SLC66A2, TGFB1, CIC, PACSIN2, SH3BP5L, OGFR, ENG, CD68, EFHD2, ZNF710, NADK, C1QC, NUCB1, ABCD1,
CSF1R, FCGRT, DENND4B, PRKCD, C3AR1, TYK2, LASP1, WDR81, SIGLEC1, WDR1, ZYX, KLF13, MAN2B1, IFI30, SLC15A3, CD4, MGAT1, CMTR1, PPP6R2, MAPKAPK2, SUN2, ICAM1, RAB35, TMBIM1, GRAMD1A,
IL10RA, ARHGEF11, ELF4, HELZ2, RIPK1, DENND5A, FURIN, CEBPB, LRP10, STK40, EML3, PBX2, TBC1D2B, CAPZB, PPP1R18, LAMP1, CTSD, SDF4, SLC36A1, NFKB2, PLXND1, TMEM259, PHRF1, SLC38A10, TPCN1,
TAOK2, SPI1, TRAPPC14, UNC93B1, ZNF865, PLEKHM2, DHX58, CTDSP1, ACSL1, TNFRSF1B, TOM1, SECTM1, FLII, UPF1, ISY1-RAB43, CHMP4B, GNS, SBF1, TRAPPC10, CTSZ, LRP1, PARP10, TLR2, EHBP1L1, CTSS,
CYBB, RELB, IGF2R, SIGLEC9, CLCN7, CD81, LGALS9, LILRB4, KHNYN, CHPF2, ARAP1, REXO1, ELL, FBRS, MYO9B, MVP, ATXN7L3, EMILIN2, SH3BP1, PPP1R12C, TNIP1, GRN, PRKACA, CD163, TNFRSF14,
TLN1, PILRA, SQOR, N4BP1, TFE3, FOSL2, CAMTA2, TPP1, AP5B1, PLEKHO2, APOBR, USF2, GPR84, PPM1M, NPL, CYP27A1, TCIRG1, CD14, H6PD, KCNQ1, ARHGAP27, TNS3, SRC, TMEM127, TNFAIP2
